Organism: Homo sapiens
Source: Rat Genome Database Pathway Ontology annotations
Evidence codes: ISO sequence orthology; ISS sequence or structural similarity; NAS non-traceable author statement; TAS traceable author statement

Genes annotated directly (20):
- SUV39H2 (SUV39H2 histone lysine methyltransferase): ISS PMID:11094092
- MRM2 (mitochondrial rRNA methyltransferase 2): NAS PMID:11827451
- AS3MT (arsenite methyltransferase): ISO PMID:11790780
- HNMT (histamine N-methyltransferase): TAS PMID:11566133
- PRMT1 (protein arginine methyltransferase 1): TAS PMID:15866169
- PRMT6 (protein arginine methyltransferase 6): TAS PMID:15866169
- PNMT (phenylethanolamine N-methyltransferase): ISS PMID:12438084
- COMT (catechol-O-methyltransferase): ISS PMID:12584150
- DNMT1 (DNA methyltransferase 1): ISO PMID:12473678
- DOT1L (DOT1 like histone lysine methyltransferase): NAS PMID:12628190
- PCMT1 (protein-L-isoaspartate (D-aspartate) O-methyltransferase): ISS PMID:8263531
- NNMT (nicotinamide N-methyltransferase): TAS PMID:15922112
- PRMT5 (protein arginine methyltransferase 5): TAS PMID:15866169
- PEMT (phosphatidylethanolamine N-methyltransferase): ISS PMID:8344945
- MTHFR (methylenetetrahydrofolate reductase): TAS PMID:20814827
- CARM1 (coactivator associated arginine methyltransferase 1): TAS PMID:15866169
- AHCY (adenosylhomocysteinase): TAS PMID:20814827; ISS PMID:11741948
- GAMT (guanidinoacetate N-methyltransferase): ISS PMID:15533043
- RNMT (RNA guanine-7 methyltransferase): TAS PMID:11472630
- SETDB1 (SET domain bifurcated histone lysine methyltransferase 1): TAS PMID:11959841

Further genes annotated to more specific terms (11):
ALDH7A1, BHMT, CBS, CDO1, CHDH, CSAD, CTH, MAT2A, MAT2B, MTR, MTRR

Pathway: homocysteine metabolic pathway
Homocysteine (Hcy) metabolism is at the intersection of two pathways: the remethylation pathway that regenerates methionine and thus the methionine cycle and the transsulfuration pathway that gives rise to cysteine and derivatives. The Hcy pathway also engages choline, folate and vitamin metabolism and links to the metabolism of other amino acids and compounds.
Identifier: PW:0000398
Parent terms: is a metabolic pathway of other amino acids; part of S-adenosylmethionine homeostasis pathway
Child terms with annotated genes: remethylation pathway of homocysteine metabolism - cobalamin dependent (3); transsulfuration pathway of homocysteine metabolism (4); remethylation pathway of homocysteine metabolism - cobalamin independent, betaine dependent (8)
